Set: Abhydrolase 1
Species: Saccharomyces cerevisiae
Database: YeastEnrichr library Pfam Domains 2019
Set type: genes whose proteins contain a domain or belong to a family

Genes (11):
CLD1, EAT1, ECM18, EEB1, EHT1, ICT1, IMO32, LDH1, MET2, PPE1, TGL1
